Organism: Homo sapiens
Source: SMPDB, Enrichment Map gene sets

Genes (7):
- CDS2 (CDP-diacylglycerol synthase 2)
- PGS1 (phosphatidylglycerophosphate synthase 1)
- AGPAT5 (1-acylglycerol-3-phosphate O-acyltransferase 5)
- GPAM (glycerol-3-phosphate acyltransferase, mitochondrial)
- GPD1 (glycerol-3-phosphate dehydrogenase 1)
- CRLS1 (cardiolipin synthase 1)
- PTPMT1 (protein tyrosine phosphatase mitochondrial 1)

Pathway: Cardiolipin Biosynthesis (Barth Syndrome)
Identifier: SMP0074684
